Factor: ARID1B (AT-rich interaction domain 1B) (part 1 of 2)
Species: Homo sapiens
Database: GTRD 20.06
Method: at least one ChIP-seq meta-cluster of the factor in the promoter, -1000 to +100 bp from the transcription start site

Bound genes (4847):
AAAS AACS AAMP AASDHPPT ABCA17P ABCA3 ABCB10 ABCB9 ABCC3 ABCC5 ABCC5-AS1 ABCC9 ABCD3 ABCF3 ABCG2 ABCG5 ABCG8 ABHD12 ABHD13 ABHD14A ABHD14A-ACY1 ABHD14B ABHD17A ABHD17C ABHD18
ABHD5 ABI2 ABRAXAS2 ABT1 AC002470.1 AC004241.4 AC004702.1 AC004803.1 AC004895.1 AC004908.2 AC005041.3 AC005154.4 AC005256.1 AC005280.1 AC005304.1 AC005324.5 AC005332.4 AC005342.2 AC005381.1 AC005486.1 AC005537.1 AC005540.1 AC005586.2 AC005606.2 AC005785.1
AC005828.3 AC005828.4 AC006435.1 AC006581.1 AC007029.1 AC007128.2 AC007250.1 AC007728.3 AC007731.3 AC007950.2 AC007998.4 AC008280.3 AC008406.3 AC008440.3 AC008443.4 AC008641.1 AC008667.4 AC008738.1 AC008738.2 AC008871.1 AC008875.1 AC009093.4 AC009097.4 AC009271.1 AC009309.1
AC009407.1 AC009961.1 AC010205.1 AC010319.3 AC010333.3 AC010504.1 AC010654.1 AC010834.1 AC010976.1 AC010997.3 AC011511.3 AC011815.1 AC012615.1 AC013451.2 AC013549.3 AC015795.1 AC015813.1 AC016957.2 AC018521.3 AC018521.4 AC019349.1 AC020891.2 AC022144.1 AC022146.2 AC022182.1
AC022400.4 AC022509.4 AC022784.6 AC023906.3 AC025262.1 AC025442.1 AC026191.1 AC026401.2 AC026458.2 AC026726.1 AC026785.2 AC026803.2 AC027279.2 AC034102.3 AC035139.1 AC040914.1 AC051619.4 AC051649.1 AC067751.1 AC067930.1 AC068790.3 AC069148.1 AC073333.1 AC073842.1 AC074029.3
AC078795.1 AC078850.2 AC078962.3 AC079305.1 AC079414.3 AC079760.1 AC079801.1 AC082651.4 AC083900.1 AC084018.1 AC084018.2 AC084211.1 AC084864.1 AC084871.1 AC084879.2 AC087190.2 AC087273.1 AC087362.1 AC087518.1 AC087521.3 AC087752.3 AC090360.1 AC090409.1 AC090502.2 AC090589.2
AC090844.2 AC091167.5 AC091212.1 AC091271.1 AC092143.2 AC092484.1 AC092567.1 AC092720.1 AC092839.2 AC092944.1 AC093424.1 AC093627.3 AC093766.1 AC095057.2 AC096920.1 AC098479.1 AC098679.1 AC098934.4 AC099329.1 AC099524.1 AC099541.1 AC100801.1 AC100830.2 AC100847.1 AC103876.1
AC103952.1 AC104071.1 AC104534.1 AC104695.4 AC104984.1 AC107072.1 AC107294.1 AC111149.2 AC112721.2 AC113331.1 AC114776.1 AC116025.2 AC123595.2 AC123912.2 AC124067.1 AC124276.1 AC126696.1 AC127024.2 AC131934.1 AC133919.2 AC134772.1 AC135279.4 AC142472.1 AC145285.3 AC233309.1
AC233992.1 AC239799.1 AC243585.2 AC244035.2 AC244090.3 ACAA1 ACACA ACAD10 ACAD11 ACAP3 ACHE ACIN1 ACKR2 ACO2 ACOT11 ACOT13 ACOT7 ACOX2 ACP5 ACRBP ACSF2 ACSL3 ACSL6 ACSM1 ACSM3
ACSM4 ACSM5 ACTB ACTG1P25 ACTL6B ACTR3C ACVR1 ACY1 ADAM10 ADAM9 ADAMTS10 ADAMTS3 ADAP1 ADARB1 ADCK2 ADCK5 ADCY7 ADCY9 ADD1 ADD2 ADD3 ADD3-AS1 ADGB ADGRA3 ADGRF4
ADGRG7 ADGRL1 ADGRL1-AS1 ADH4 ADH5 ADIPOR1 ADIPOR2 ADM ADNP2 ADPGK ADPRH ADRA1A ADRA1D ADRM1 ADSS1 ADTRP AEBP2 AF127936.1 AF129075.2 AF241728.1 AFF4 AFF4-DT AFG1L AFG2B AFG3L2
AFP AGAP3 AGAP4 AGAP6 AGBL3 AGFG2 AGMAT AGPAT1 AGPAT4 AGPAT5 AGPS AGPS-DT AGRN AHCYL1 AHI1 AHNAK AHSA2P AHSG AHSP AIFM2 AIG1 AIMP1 AIRIM AJ009632.2 AJUBA
AK4 AK6 AKAP1 AKAP13 AKAP19 AKAP2 AKAP8 AKNAD1 AKR1A1 AKR1C1 AKR1C3 AKR1D1 AKT1S1 AL008729.2 AL022724.2 AL023803.3 AL031123.2 AL031600.2 AL031665.2 AL031848.2 AL033379.1 AL034548.1 AL035420.3 AL049597.2 AL109614.1
AL109976.1 AL121944.1 AL132857.1 AL133372.2 AL133520.1 AL137060.3 AL137802.2 AL138767.1 AL138916.1 AL139035.1 AL139120.1 AL139317.1 AL157813.1 AL157831.2 AL157904.1 AL158152.2 AL158847.1 AL160006.1 AL160408.2 AL161668.1 AL161937.1 AL162311.3 AL162385.2 AL162390.1 AL353708.3
AL353747.2 AL354892.1 AL354919.2 AL355001.2 AL355472.2 AL356019.1 AL357033.3 AL358613.2 AL359397.1 AL359636.1 AL359710.1 AL360268.2 AL391262.1 AL392086.1 AL450468.2 AL513211.1 AL513320.1 AL589739.1 AL589990.1 AL590385.1 AL590787.1 AL592295.4 AL603832.1 AL627171.1 AL627230.4
AL645608.2 AL645608.8 AL683813.1 AL691432.2 AL731577.1 AL732314.6 ALAD ALB ALDH16A1 ALDH1A2 ALDH3A2 ALDH3B1 ALDH5A1 ALDH6A1 ALDOA ALG11 ALG14 ALG1L5P ALKBH2 ALKBH3-AS1 ALKBH8 AMMECR1 AMMECR1L AMOTL1 AMOTL2
AMPD3 ANAPC13 ANAPC16 ANAPC2 ANAPC5 ANGPTL4 ANK1 ANKDD1B ANKHD1 ANKHD1-DT ANKHD1-EIF4EBP3 ANKLE1 ANKLE2 ANKRA2 ANKRD1 ANKRD11 ANKRD13A ANKRD36 ANKRD36B ANKRD36C ANKS3 ANKUB1 ANLN ANO10 ANO2
ANPEP ANTXRL ANXA11 ANXA2 ANXA2R ANXA3 ANXA4 ANXA6 ANXA8L1 ANXA9 AP000474.1 AP000688.3 AP000769.2 AP000936.1 AP001046.1 AP001107.3 AP001180.2 AP001363.2 AP001437.1 AP001453.2 AP002360.2 AP003498.1 AP004609.1 AP005264.4 AP005329.3
AP005899.1 AP1G1 AP1G2 AP1M1 AP3B1 AP3S1 AP3S2 AP4M1 APAF1 APBA2 APEX1 APIP APLF APOA1 APOB APOBEC3B APOBEC3C APOBEC3D APOC2 APOH APOL4 APPL1 AQP1 ARAP1 ARAP3
AREL1 ARF4 ARF5 ARHGAP1 ARHGAP10 ARHGAP25 ARHGAP28 ARHGAP45 ARHGAP5 ARHGAP6 ARHGDIA ARHGEF1 ARHGEF11 ARHGEF12 ARHGEF15 ARHGEF17 ARHGEF18 ARHGEF28 ARHGEF37 ARID1A ARID2 ARID4B ARIH2 ARL14EP ARL14EPL
ARL4D ARL5A ARL6IP1 ARL6IP6 ARL8B ARMC1 ARMC8 ARMC9 ARNT ARRDC3 ARRDC3-AS1 ARRDC4 ARSB ART4 ART5 ARV1 ARVCF ASAH2B ASB13 ASB8 ASCC1 ASCC2 ASF1B ASIC4 ASPH
ASXL1 ASXL2 ATAD2 ATAD3A ATF7 ATF7-NPFF ATG10 ATG12 ATG13 ATG16L2 ATG4D ATG5 ATL2 ATP11A ATP13A1 ATP1A1 ATP1B3 ATP2B1 ATP2B4 ATP2C1 ATP5F1A ATP5MC1 ATP5MC3 ATP5MFP1 ATP5MK
ATP5PD ATP5PO ATP6V0D2 ATP6V1D ATP6V1E1 ATP6V1FP1 ATP7B ATP8A1 ATPAF1 ATPSCKMT ATR ATXN2L ATXN7 AUP1 AURKA AVL9 AVP AXIN2 AXL AZGP1 AZGP1P1 AZIN1 B3GALT4 B3GALT9 B3GNT2
B3GNT3 B3GNT5 B4GALT5 B4GALT7 B4GAT1 BABAM2 BACE1 BAD BAHCC1 BAIAP2 BAIAP2L2 BANF1 BBOX1 BBS4 BBS9 BBX BCAM BCAR1 BCAR3 BCAT1 BCKDHA BCKDK BCL2 BCL2L1 BCL2L13
BCL2L2 BCL2L2-PABPN1 BCL6 BCL7A BCL9L BCR BCYRN1 BDH1 BEST1 BEST3 BFSP2-AS1 BHLHA15 BHLHE40 BICRA BICRA-AS2 BIN1 BIRC3 BIRC5 BLCAP BLOC1S1 BLTP2 BMF BMP2K BMP4 BMS1
BMS1P1 BMX BNIP3 BOD1 BOLA3 BPHL BPTF BRAF BRCA1 BRCC3 BRD2 BRD3OS BRD7 BRI3BP BRPF1 BRSK1 BRWD1 BSDC1 BSG BTBD1 BTBD19 BTF3 BTF3L4 BTG1 BTK
BTN2A3P BUD13 BUD13-DT BUD31 BZW1 BZW1-AS1 BZW2 C11orf21 C11orf24 C11orf68 C11orf96 C14orf119 C16orf95 C17orf100 C17orf58 C19orf25 C19orf38 C1GALT1C1 C1orf105 C1orf174 C2 C21orf58 C2CD2 C2CD2L C2CD3
C2orf42 C3orf38 C3orf80 C3orf86P C4BPB C4orf36 C5AR1 C5orf24 C5orf63 C7 C8A C8G C8orf74 C8orf82 C9 C9orf163 C9orf40 CA1 CA12 CA8 CABIN1 CABLES1 CABLES2 CABP5 CACNA1A
CACNA1D CACNA1S CACNA2D4 CACNB3 CACTIN CACUL1 CALCOCO2 CALHM5 CALM1 CALML4 CALU CAMK2N1 CAMSAP2 CANT1 CAPG CAPN10 CAPN12 CAPN7 CAPRIN2 CAPZB CARD10 CARD14 CARHSP1 CARHSP1-DT CASC11
CASK CASP2 CASP9 CASS4 CAST CASTOR2 CATSPER1 CATSPERD CAV1 CBFA2T3 CBX1 CBX3 CBX3P2 CBX4 CC2D1B CC2D2A CCDC106 CCDC13-AS1 CCDC137P1 CCDC15 CCDC159 CCDC162P CCDC174 CCDC191 CCDC196
CCDC47 CCDC57 CCDC59 CCDC70 CCDC74A CCDC77 CCDC88A CCDC88B CCDC88C CCDC90B CCDC91 CCDC93 CCIN CCL20 CCL24 CCM2L CCN1 CCNC CCND1 CCNG2 CCNI CCNJL CCNL1 CCNP CCNY
CCNYL1 CCR4 CCR5AS CCRL2 CCT5 CCT6A CCT8 CCZ1 CCZ1B CCZ1P1 CD207 CD226 CD27-AS1 CD2AP CD33 CD3D CD55 CD59 CD68 CDC25C CDC42BPG CDC42EP4 CDC73 CDCA2 CDH24
CDHR1 CDIPT CDIPTOSP CDK1 CDK12 CDK17 CDK19 CDK3 CDK5RAP2 CDK5RAP3 CDK6 CDK9 CDKL1 CDKL3 CDKN2C CDKN2D CDON CDR2 CDV3 CDYL CEACAM16-AS1 CEACAM19 CEACAM7 CEBPG CECR2
CELA2A CELA2B CELF1 CELSR1 CENPH CENPO CENPT CENPU CENPX CEP170B CEP19 CEP20 CEP295 CEP63 CEP85 CEP95 CEPT1 CEROX1 CES5A CFAP184 CFAP20 CFAP36 CFAP68 CFAP69 CFB
CFDP1 CFL1P8 CFLAR CFLAR-AS1 CGGBP1 CHAF1A CHCHD2 CHCHD2P1 CHD1 CHD4 CHEK1 CHEK2 CHI3L2 CHID1 CHILL1 CHIT1 CHKA CHLSN CHM CHMP6 CHMP7 CHP1 CHPT1 CHRNA5 CHRNB1
CHST1 CHTF18 CIC CILP CIMAP1B CIMIP5 CIMIP6 CISH CITED4 CIZ1 CKS1B CLASP2 CLDN12 CLDN14-AS1 CLDN16 CLDN7 CLEC16A CLEC2D CLEC4OP CLHC1 CLIC1 CLIC4 CLIP1 CLMP CLN8
CLP1 CLPB CLPTM1 CLPTM1L CLSPN CLSTN1 CLTB CLTC CLU CMBL CMC2 CMC4 CMPK2 CMTM3 CMTM4 CNDP2 CNEP1R1 CNIH3 CNN2 CNOT10 CNOT11 CNOT4 CNOT6 CNOT6L CNOT7
CNOT8 CNOT9 CNPPD1 CNST CNTRL COA1 COCH COCH-AS1 COG5 COIL COL16A1 COL4A2 COL6A4P1 COLCA1 COLGALT2 COMMD4 COMMD5 COMMD6 COPB2 COPB2-DT COPS2 COPS4 COPS6 COPS7B COPZ1
COQ3 COQ4 COQ6 CORO1A CORO1C CORO2A COTL1 COX5A COX6A1 COX6CP5 COX7A2L COXFA4 CP CPE CPEB4 CPED1 CPLX2 CPNE7 CPOX CPQ CPSF1 CPSF4L CPVL CPXM1 CRACR2B
CRADD CRAT CRB1 CREB1 CREB3 CREB3L2 CREB3L3 CREB3L4 CREBL2 CREBRF CREBZF CRIP1 CRIPTO CRK CRLF3 CRLS1 CROCC CROCCP3 CROT CRPPA CRPPA-AS1 CRYAB CRYZL1 CS CSAD
CSMD1 CSNK1A1 CSNK1D CSNK1E CSNK1G1 CSNK1G2 CSTF1 CSTF3 CSTF3-DT CTCF CTDSP1 CTDSP2 CTH CTHRC1 CTNNA2 CTNNAL1 CTNNB1 CTNNBIP1 CTNS CTPS1 CTSA CTSB CTSH CTTN CTTNBP2
CTU2 CUEDC1 CUL4A CUTA CUX1 CXCL16 CXXC1 CXXC4-AS1 CYB5B CYB5R3 CYC1 CYLD CYP2W1 CYP4F12 CYP4F3 CYP4V2 CYREN CYRIB CYTH1 CYTH2 CZIB CZIB-DT DAAM1 DAB1 DAD1
DAGLB DANCR DAPK2 DAPP1 DARS1 DAZAP1 DBF4B DBT DCAF1 DCAF10 DCAF12 DCAF13 DCAF5 DCAF6 DCBLD2 DCDC1 DCTN4 DCUN1D4 DCXR DCXR-DT DDI2 DDIT4 DDIT4-AS1 DDR1 DDRGK1
DDTP1 DDX10 DDX11 DDX11-AS1 DDX41 DDX42 DDX5 DDX54 DDX56 DEF6 DEF8 DEMA1 DENND1A DENND2B DENND2C DENND3-AS1 DENND4A DENND6B DEPDC5 DEPDC7 DEPP1 DGAT1 DGCR8 DGKA DGKG
DGLUCY DGUOK-AS1 DHODH DHRS12 DHRS7 DHX33 DHX35 DIABLO DIAPH1 DIO1 DIS3L DISC1 DIXDC1 DLC1 DLEU2 DLG2 DLGAP1-AS6 DLGAP4 DLGAP5 DLST DLX6 DMAC2 DMAC2L DMAP1 DMBX1
DMD DMGDH DMXL2 DNAAF3-AS1 DNAJA2 DNAJA2-DT DNAJA4 DNAJB1 DNAJB11 DNAJB12 DNAJB5 DNAJB8 DNAJB9 DNAJC1 DNAJC18 DNAJC24 DNAJC28 DNAL1 DNALI1 DNHD1 DNM1 DNM1L DNM2 DNMT3A DOC2A
DOCK2 DOHH DOK4 DONSON DPF1 DPF2 DPF3 DPH3 DPH5-DT DPP4 DPP8 DPP9 DPY19L4 DPYSL5 DRAP1 DRC4 DRG2 DSC2 DSCR9 DTL DTWD1 DTX4 DUS4L DUSP1 DUSP10
DUSP3 DVL3 DYM DYNC1LI1 DYNC2I1 DYNC2I2 DYNC2LI1 DYNLT4 DYRK1A DZIP1 E2F3 E2F5 EARS2 ECE1 ECH1 ECHDC2 ECI2 ECM1 ECPAS ECT2 EDEM1 EDN1 EED EEF1AKMT3 EEF1E1
EEF1GP7 EEF2 EEF2K EEF2KMT EFCAB14-AS1 EFEMP2 EFHB EFL1 EFNA1 EFNA3 EGFL7 EGLN2 EGLN3 EGR3 EHBP1L1 EHD1 EHHADH EIF1AD EIF2S1 EIF2S2 EIF3D EIF3I EIF3L EIF4A1 EIF4A2
EIF4EBP1 EIF5 EIF5A2 EIF6 ELAPOR1 ELAVL1 ELF1 ELK4 ELOVL1 ELOVL5 EMC1-AS1 EMC3 EMC4 EMC6 EME1 EML2 EML4 ENAH ENAM ENC1 ENGASE ENKUR ENO1 ENO3 ENOX2
ENPP3 ENPP7 ENSA ENSG00000004866 ENSG00000063587 ENSG00000111780 ENSG00000119812 ENSG00000120709 ENSG00000124224 ENSG00000141979 ENSG00000148362 ENSG00000150526 ENSG00000151067 ENSG00000152926 ENSG00000154874 ENSG00000164053 ENSG00000164393 ENSG00000169084 ENSG00000170919 ENSG00000176654 ENSG00000176752 ENSG00000178082 ENSG00000180385 ENSG00000182722 ENSG00000184220
ENSG00000184414 ENSG00000188002 ENSG00000196605 ENSG00000196826 ENSG00000197912 ENSG00000197943 ENSG00000198948 ENSG00000200895 ENSG00000201533 ENSG00000201628 ENSG00000203321 ENSG00000203761 ENSG00000204709 ENSG00000204872 ENSG00000205622 ENSG00000206090 ENSG00000206828 ENSG00000207922 ENSG00000212978 ENSG00000213026 ENSG00000213160 ENSG00000213740 ENSG00000214546 ENSG00000214759 ENSG00000214900
ENSG00000215447 ENSG00000215878 ENSG00000216775 ENSG00000217801 ENSG00000218772 ENSG00000219532 ENSG00000220412 ENSG00000220804 ENSG00000220871 ENSG00000223398 ENSG00000223473 ENSG00000223508 ENSG00000223562 ENSG00000223725 ENSG00000223734 ENSG00000223782 ENSG00000223797 ENSG00000223804 ENSG00000223869 ENSG00000223910 ENSG00000224063 ENSG00000224126 ENSG00000224157 ENSG00000224162 ENSG00000224311
ENSG00000224322 ENSG00000224467 ENSG00000224579 ENSG00000224616 ENSG00000224669 ENSG00000224916 ENSG00000225238 ENSG00000225448 ENSG00000225506 ENSG00000225521 ENSG00000225632 ENSG00000225760 ENSG00000225880 ENSG00000225981 ENSG00000226200 ENSG00000226536 ENSG00000226580 ENSG00000226604 ENSG00000226944 ENSG00000226964 ENSG00000227036 ENSG00000227038 ENSG00000227245 ENSG00000227706 ENSG00000227813
ENSG00000228242 ENSG00000228288 ENSG00000228327 ENSG00000228393 ENSG00000228709 ENSG00000228750 ENSG00000228801 ENSG00000228839 ENSG00000228903 ENSG00000228917 ENSG00000228918 ENSG00000229140 ENSG00000229143 ENSG00000229386 ENSG00000229407 ENSG00000229497 ENSG00000229666 ENSG00000229999 ENSG00000230084 ENSG00000230138 ENSG00000230185 ENSG00000230249 ENSG00000230385 ENSG00000230530 ENSG00000230570
ENSG00000230641 ENSG00000230647 ENSG00000230710 ENSG00000230952 ENSG00000231170 ENSG00000231207 ENSG00000231471 ENSG00000231747 ENSG00000231770 ENSG00000231856 ENSG00000232022 ENSG00000232063 ENSG00000232504 ENSG00000232546 ENSG00000232624 ENSG00000232756 ENSG00000232879 ENSG00000232897 ENSG00000232912 ENSG00000233070 ENSG00000233098 ENSG00000233099 ENSG00000233255 ENSG00000233396 ENSG00000233438
ENSG00000233661 ENSG00000233751 ENSG00000233797 ENSG00000233806 ENSG00000233871 ENSG00000234142 ENSG00000234193 ENSG00000234350 ENSG00000234816 ENSG00000235044 ENSG00000235084 ENSG00000235370 ENSG00000235494 ENSG00000235647 ENSG00000235685 ENSG00000235689 ENSG00000235945 ENSG00000236017 ENSG00000236514 ENSG00000236677 ENSG00000236790 ENSG00000236848 ENSG00000236953 ENSG00000237074 ENSG00000237137
ENSG00000237301 ENSG00000237525 ENSG00000237643 ENSG00000237753 ENSG00000237775 ENSG00000237831 ENSG00000237940 ENSG00000237945 ENSG00000237947 ENSG00000237978 ENSG00000238755 ENSG00000239332 ENSG00000239899 ENSG00000240429 ENSG00000242142 ENSG00000242308 ENSG00000242756 ENSG00000243276 ENSG00000243280 ENSG00000243300 ENSG00000243349 ENSG00000244009 ENSG00000244039 ENSG00000244619 ENSG00000244879
ENSG00000245904 ENSG00000245958 ENSG00000247317 ENSG00000247844 ENSG00000248050 ENSG00000248235 ENSG00000248884 ENSG00000248909 ENSG00000249069 ENSG00000249084 ENSG00000249207 ENSG00000249240 ENSG00000249372 ENSG00000249406 ENSG00000249590 ENSG00000249673 ENSG00000250496 ENSG00000250508 ENSG00000250636 ENSG00000250938 ENSG00000251015 ENSG00000251026 ENSG00000251537 ENSG00000253227 ENSG00000253258
ENSG00000253320 ENSG00000253374 ENSG00000253394 ENSG00000253549 ENSG00000253552 ENSG00000253603 ENSG00000253618 ENSG00000253669 ENSG00000253819 ENSG00000253852 ENSG00000253981 ENSG00000254067 ENSG00000254119 ENSG00000254275 ENSG00000254536 ENSG00000254633 ENSG00000254732 ENSG00000254929 ENSG00000254979 ENSG00000255073 ENSG00000255234 ENSG00000255236 ENSG00000255400 ENSG00000255508 ENSG00000255568
ENSG00000255679 ENSG00000255730 ENSG00000255835 ENSG00000255921 ENSG00000256030 ENSG00000256372 ENSG00000256464 ENSG00000256742 ENSG00000256803 ENSG00000256825 ENSG00000256966 ENSG00000257126 ENSG00000257129 ENSG00000257135 ENSG00000257221 ENSG00000257327 ENSG00000257341 ENSG00000257345 ENSG00000257355 ENSG00000257477 ENSG00000257488 ENSG00000257545 ENSG00000257643 ENSG00000257767 ENSG00000257800
ENSG00000257921 ENSG00000258017 ENSG00000258311 ENSG00000258325 ENSG00000258446 ENSG00000258457 ENSG00000258529 ENSG00000258568 ENSG00000258665 ENSG00000258677 ENSG00000258924 ENSG00000258941 ENSG00000258999 ENSG00000259066 ENSG00000259132 ENSG00000259315 ENSG00000259316 ENSG00000259404 ENSG00000259424 ENSG00000259467 ENSG00000259522 ENSG00000259709 ENSG00000259755 ENSG00000259788 ENSG00000259843
ENSG00000259856 ENSG00000259899 ENSG00000259925 ENSG00000259943 ENSG00000259984 ENSG00000260018 ENSG00000260156 ENSG00000260342 ENSG00000260352 ENSG00000260404 ENSG00000260430 ENSG00000260475 ENSG00000260493 ENSG00000260526 ENSG00000260678 ENSG00000260778 ENSG00000260927 ENSG00000261067 ENSG00000261092 ENSG00000261235 ENSG00000261416 ENSG00000261431 ENSG00000261635 ENSG00000261886 ENSG00000262001
ENSG00000262099 ENSG00000262352 ENSG00000262633 ENSG00000262651 ENSG00000262810 ENSG00000262879 ENSG00000263293 ENSG00000263585 ENSG00000263917 ENSG00000264057 ENSG00000264772 ENSG00000265342 ENSG00000265818 ENSG00000266501 ENSG00000266950 ENSG00000266955 ENSG00000267001 ENSG00000267002 ENSG00000267059 ENSG00000267140 ENSG00000267142 ENSG00000267265 ENSG00000267268 ENSG00000267280 ENSG00000267287
ENSG00000267319 ENSG00000267334 ENSG00000267340 ENSG00000267452 ENSG00000267518 ENSG00000267676 ENSG00000267750 ENSG00000267751 ENSG00000267852 ENSG00000267952 ENSG00000267986 ENSG00000268163 ENSG00000268266 ENSG00000269516 ENSG00000269580 ENSG00000269755 ENSG00000269961 ENSG00000270160 ENSG00000270299 ENSG00000270332 ENSG00000270419 ENSG00000270673 ENSG00000270711 ENSG00000270729 ENSG00000270808
ENSG00000271018 ENSG00000271361 ENSG00000271414 ENSG00000271779 ENSG00000272146 ENSG00000272162 ENSG00000272195 ENSG00000272277 ENSG00000272502 ENSG00000272524 ENSG00000272525 ENSG00000272752 ENSG00000272762 ENSG00000272853 ENSG00000272888 ENSG00000272894 ENSG00000272916 ENSG00000273015 ENSG00000273062 ENSG00000273106 ENSG00000273189 ENSG00000273257 ENSG00000273265 ENSG00000273299 ENSG00000273345
ENSG00000273571 ENSG00000273596 ENSG00000273677 ENSG00000273712 ENSG00000273734 ENSG00000273885 ENSG00000274430 ENSG00000274605 ENSG00000274823 ENSG00000274922 ENSG00000275198 ENSG00000275419 ENSG00000275645 ENSG00000276087 ENSG00000276470 ENSG00000276784 ENSG00000277072 ENSG00000277108 ENSG00000277757 ENSG00000278045 ENSG00000278050 ENSG00000278144 ENSG00000278400 ENSG00000278822 ENSG00000278862
ENSG00000278953 ENSG00000278982 ENSG00000278999 ENSG00000279005 ENSG00000279086 ENSG00000279144 ENSG00000279257 ENSG00000279320 ENSG00000279362 ENSG00000279368 ENSG00000279409 ENSG00000279446 ENSG00000279491 ENSG00000279565 ENSG00000279602 ENSG00000279691 ENSG00000279713 ENSG00000279744 ENSG00000279901 ENSG00000280020 ENSG00000280057 ENSG00000280139 ENSG00000280161 ENSG00000280247 ENSG00000280265
ENSG00000280331 ENSG00000280426 ENSG00000280571 ENSG00000280734 ENSG00000280778 ENSG00000281676 ENSG00000281825 ENSG00000281938 ENSG00000282024 ENSG00000282508 ENSG00000282827 ENSG00000282996 ENSG00000283147 ENSG00000283179 ENSG00000283234 ENSG00000283299 ENSG00000283321 ENSG00000283352 ENSG00000283577 ENSG00000283623 ENTPD6 ENTPD7 EOLA1 EOLA1-DT EP300
EP400P1 EPB41L1 EPB41L2 EPB41L4A EPC2 EPDR1 EPHA2 EPM2AIP1 EPOR EPS15 EPS15-AS1 EPS8 EPSTI1 ERAL1 ERBB3 ERBIN ERC1 ERCC1 ERCC4 ERGIC3 ERI1 ERICH6 ERICH6-AS1 ERMAP ERP29
ERV3-1 ERVE-5 ESPL1 ESR2 ETNK2 ETV2 EVA1C EVI2B EVI5 EXD1 EXOC2 EXOC3L1 EXOC3L2 EXOC3L4 EXOC7 EXOSC3 EXOSC5 EXOSC6 EXPH5 EZR EZR-AS1 F12 F3 F8 FAAP20
FABP5P5 FADS1 FAF1 FAH FAHD2A FAM110B FAM117A FAM124B FAM138E FAM13A FAM162B FAM171B FAM174C FAM20C FAM216A FAM217B FAM220A FAM221B FAM222B FAM227B FAM228B FAM234A FAM234B FAM239A FAM27B
FAM87B FAM89A FAM89B FAM8A1 FANCL FANK1 FANK1-AS1 FARP1 FARP2 FASTKD5 FAXDC2 FBL FBLN1 FBLN2 FBRS FBXL13 FBXL14 FBXO15 FBXO16 FBXO21 FBXO22 FBXO31 FBXO33 FBXO34 FBXO34-AS1
FBXO36 FBXO38 FBXO4 FBXO45 FBXO48 FBXO5 FBXO6 FBXW2 FBXW5 FCAMR FCER1A FCER2 FCGR3A FCHSD2 FCMR FCRLB FDPS FDXACB1 FEM1C FER FER1L4 FERMT1 FERMT2 FERMT3 FEV
FGA FGD4 FGD5-AS1 FGD6 FGF22 FGFR1OP2 FGFR2 FGFR4 FGL1 FHIP1A FHIP1A-DT FHL1P1 FHL2 FHL3 FIZ1 FKBP1A FKBP2 FKBP4 FKBP8 FKBP9 FKBPL FKRP FLII FLJ33534 FLJ38576
FLJ46284 FLT3 FLT3LG FLVCR2 FNBP1L FNBP4 FNDC4 FNTA FNTB FOLR3 FOSB FOSL2 FOXA1 FOXA2 FOXJ3 FOXK2 FOXN2 FOXO1 FOXO3 FOXO4 FOXP1 FP325332.1 FPGS FPR1 FRAT1
FRAT2 FRG1CP FRY FRYL FSD1L FSTL3 FTH1 FUS FUZ FXN FXYD2 FZD4 FZD4-DT FZD5 G3BP2 GAA GABARAP GABARAPL2 GABPB1 GABPB2 GAD1 GAL3ST1 GALC GALK1 GALK2
GALM GALNT11 GALNT2 GALNTL5 GAN GANC GAPVD1 GARNL3 GART GAS2 GAS2L1 GAS5 GATA2 GATAD2A GATAD2B GATD1-DT GBA1LP GBE1 GCAT GCK GCLM GCNT2 GCNT2P1 GCSAML GDA
GDAP1 GDF11 GDF15 GDF2 GDPD5 GEMIN8 GEN1 GET4 GFI1B GFOD1 GFPT2 GFRA3 GGA1 GGA3 GGCX GGPS1 GGT1 GINS3 GIPC1 GIRGL GJD4 GLB1 GLB1L2 GLG1 GLI1
GLS GLTC1 GLTPD2 GLUD1 GLYCTK GLYR1 GM2A GMCL1 GMDS GMDS-DT GMFB GMPPB GMPS GNA12 GNAI2 GNAS GNB2 GNB3 GNG10 GNPDA1 GNS GOLGA3 GOLGA4 GOLM2 GON7
GOSR2 GOT2 GP6 GPATCH11 GPATCH3 GPBP1L1 GPCPD1 GPD2 GPHN GPHRA GPHRB GPI GPN3 GPNMB GPR107 GPR137 GPR146 GPR160 GPR199P GPR35 GPRC5C GPRC5D-AS1 GPRIN2 GPSM2 GPT2
GPX4 GRAMD1C GRAMD2B GRAP2 GRB2 GRIK1-AS3 GRM7 GRPEL2 GRSF1 GRTP1 GSDME GSE1 GSK3B GSK3B-DT GSPT1 GSR GSTA4 GSTCD GSTK1 GSTO1 GSTO2 GSTZ1 GTF2B GTF2F1 GTF2H1
GTF2H4 GTF2IP12 GTF2IP4 GTF2IRD2P1 GTF3A GTF3C1 GTF3C2 GTF3C2-AS2 GTF3C3 GTF3C5 GTPBP2 GTPBP3 GUK1 GULP1 GUSBP11 GUSBP5 GXYLT1 GYPA GYPB GYPE GZF1 H1-10 H1-4 H2AC16 H2AC17
H2AC25 H2AC7 H2AC8 H2AZ2-DT H2BC15 H2BC16P H2BC17 H2BC26 H2BC3 H2BC5 H2BC7 H2BC8 H3-3B H3C12 H4C11 H4C12 H4C16 H4C2 H4C3 H4C5 HAAO HAMP HAPSTR1 HASPIN HAUS1
